Category: ECM Glycoproteins
Species: Mus musculus
Database: Matrisome Project master list (Naba et al. 2012, PMID:22159717)
Parent terms: is a Core matrisome

Members (194):
Abi3bp, Adipoq, Aebp1, Agrn, Ambn, Amelx, AW551984, Bglap2, Bglap3, Bmper, Bsph1, Bsph2, Ccn1, Ccn2, Ccn3, Ccn4, Ccn5, Ccn6, Cdcp2, Cdcp3, Cilp, Cilp2, Coch, Colq, Comp,
Creld1, Creld2, Crim1, Crispld1, Crispld2, Cthrc1, Dmbt1, Dmp1, Dpt, Dspp, Ecm1, Ecm2, Edil3, Efemp1, Efemp2, Egfem1, Egflam, Eln, Emid1, Emilin1, Emilin2, Emilin3, Fbln1, Fbln2, Fbln5,
Fbln7, Fbn1, Fbn2, Fga, Fgb, Fgg, Fgl1, Fgl2, Fn1, Fndc1, Fndc7, Fndc8, Fras1, Gas6, Gldn, Hmcn1, Hmcn2, Ibsp, Igfals, Igfbp1, Igfbp2, Igfbp3, Igfbp4, Igfbp5, Igfbp6,
Igfbp7, Igfbpl1, Igsf10, Ints14, Ints6l, Kcp, Lama1, Lama2, Lama3, Lama4, Lama5, Lamb1, Lamb2, Lamb3, Lamc1, Lamc2, Lamc3, Lgi1, Lgi2, Lgi3, Lgi4, Lrg1, Ltbp1, Ltbp2, Ltbp3,
Ltbp4, Matn1, Matn2, Matn3, Matn4, Mepe, Mfap1a, Mfap1b, Mfap2, Mfap3, Mfap4, Mfap5, Mfge8, Mgp, Mmrn1, Mmrn2, Ndnf, Nell1, Nell2, Nid1, Nid2, Npnt, Ntn1, Ntn3, Ntn4,
Ntn5, Ntng1, Ntng2, Oit3, Otog, Otogl, Otol1, Papln, Pcolce, Pcolce2, Postn, Pxdn, Reln, Rspo1, Rspo2, Rspo3, Rspo4, Sbspon, Slamf6, Slit1, Slit2, Slit3, Smoc1, Smoc2, Sned1,
Sparc, Sparcl1, Spon1, Spon2, Spp1, Srpx, Srpx2, Sspo, Svep1, Tecta, Tectb, Tgfbi, Thbs1, Thbs2, Thbs3, Thbs4, Thsd4, Tinag, Tinagl1, Tnc, Tnfaip6, Tnn, Tnr, Tnxb, Tsku,
Tspear, Vit, Vtn, Vwa1, Vwa2, Vwa3a, Vwa3b, Vwa5a, Vwa5b1, Vwa5b2, Vwa7, Vwce, Vwde, Vwf, Zp1, Zp2, Zp3, Zp3r, Zpld1
